ADAR
Caenorhabditis elegans, WormBase anatomy annotations

Ring interneuron

Identifier: WBbt:0004011
Parent terms: is a head neuron; is a ADA; is a embryonic cell

Genes expressed here (21):
- npr-6 (G-protein coupled receptors family 1 profile domain-containing protein): WBPaper00055565
- srb-16 (Serpentine receptor class beta-16): WBPaper00051449 | uncertain, WBPaper00053510
- flp-8 (FMRF-Like Peptide): uncertain, WBPaper00024197
- mgl-2 (G-protein coupled receptors family 3 profile domain-containing protein): WBPaper00056619
- pdf-1 (Pigment dispersing factor homolog pdf-1): WBPaper00035124
- ilys-5 (lysozyme): uncertain, WBPaper00049981
- unc-9 (Innexin;Innexin unc-9): WBPaper00034741
- sri-18 (Serpentine Receptor, class T): WBPaper00053510
- sri-1 (Serpentine Receptor, class H): WBPaper00053510
- dop-5 (G-protein coupled receptors family 1 profile domain-containing protein): WBPaper00050525
- che-7 (Innexin): WBPaper00034741
- ncr-1 (NPC intracellular cholesterol transporter 1 homolog 1): WBPaper00024550
- dkf-2 (Serine/threonine-protein kinase dkf-2): WBPaper00035080
- eat-4 (Major facilitator superfamily (MFS) profile domain-containing protein;putative vesicular glutamate transporter eat-4): WBPaper00003349; WBPaper00044482; WBPaper00060815
- srab-12 (Serpentine Receptor, class AB (class A-like)): WBPaper00024667
- lin-41 (Protein lin-41): WBPaper00061922
- frpr-7 (G-protein coupled receptors family 1 profile domain-containing protein): WBPaper00055565
- inx-19 (Innexin-19): WBPaper00029404; WBPaper00041675
- cam-1 (Tyrosine-protein kinase receptor cam-1): WBPaper00003851
- sax-7 (Fibronectin type-III domain-containing protein;Neuroglian)
- unc-86 (Transcription factor unc-86): WBPaper00001357; WBPaper00060123; WBPaper00060815

Genes expressed here: WBPaper00060123 (19):
- ceh-14 (LIM/homeobox protein ceh-14)
- ceh-30 (Homeobox protein ceh-30)
- ceh-74 (Homeobox domain-containing protein)
- ceh-21 (Homeobox protein ceh-21)
- ceh-58 (Homeobox domain-containing protein)
- zag-1 (Zinc finger E-box-binding homeobox protein zag-1)
- ceh-39 (Homeobox protein ceh-39)
- ceh-41 (Homeobox domain-containing protein)
- ceh-38 (Homeobox protein ceh-38;One cut domain family member)
- ceh-82 (Homeobox domain-containing protein)
- ceh-18 (Homeobox protein ceh-18;POU domain protein)
- ceh-89 (Homeodomain-only protein)
- unc-62 (Homeobox protein unc-62)
- ceh-48 (One cut domain family member)
- ceh-44 (Homeobox protein cut-like ceh-44)
- ceh-100 (Homeobox domain-containing protein)
- ceh-88 (Homeobox domain-containing protein)
- ceh-20 (Homeobox protein ceh-20)
- vab-7 (Homeobox protein vab-7)

Genes expressed here: WBPaper00060815 (5):
acr-5, flp-26, flp-7, glr-4, glr-8
